# Carcinoma, Hepatocellular, HBV-Related

Organism: Homo sapiens
Source: miEAA, HMDD precursor

microRNAs (18):
- hsa-let-7a-5p
- hsa-let-7c
- hsa-mir-122
- hsa-mir-143
- hsa-mir-145
- hsa-mir-15b
- hsa-mir-183
- hsa-mir-191
- hsa-mir-200a
- hsa-mir-21
- hsa-mir-221
- hsa-mir-222
- hsa-mir-34c
- hsa-mir-374a
- hsa-mir-429
- hsa-mir-542
- hsa-mir-602
- hsa-mir-96
